# MP_INCREASED_URINE_OSMOLALITY

Organism: Mus musculus
Source: MSigDB 2026.2.Mm, Mammalian Phenotype Ontology

increase in the amount of ions in the urine compared to the normal state

Members (13):
Akap11 Mas1 Slc12a1 Cltrn Slc38a2 Agtr1a Abcg2 Cyp11b2 Fermt1 Stub1 Gpr4 Mmp17 Slc26a7

Exact source: MP:0008055
